# ZNF354B (zinc finger protein 354B)

Organism: Homo sapiens
Source: ChEA3 tissue library, innate immunity
Content: genes co-expressed with the factor in samples of this tissue

Co-expressed genes (300):
GLRX5 SAMD13 CTD-2547E10.6 AC018634.9 PTCH2 H2AC20 H2AC21 H4C6 CLEC4C H3C11 H4C13 ZNF75A NRSN1 SACK1A H2AC16 MLECP1 WDR49 PLLP TMC5 PPEF2 H1-3 H4C4 H2BC4 H2AC8 PHEX
H2AC7 H4C11 MROH9 CD2AP UGCG H1-5 CCDC186 ERLN H2BC3 SNX29P1 HMHB1 OFD1 HRNR RP5-1092L12.2 DNM1P47 H1-2 TTI2 H1-4 WDR74 ZFAT CCR2 RP11-17E4.1 ITCH AC007253.1 SF3A3P2
ZNF852 DPRXP1 H4C2 SYCP2L RP11-201O14.2 H2BC15 PLCG2 RP11-26F2.2 H4C5 IGHJ2P ZNF727 SIDT1 ATP7B RP11-368J21.4 RP1-34B20.21 H2AC17 JCHAIN RP11-100G15.10 TMEM107 SDHCP3 IGHD2-15 LNPEP ATP6V0E1P1 FHIP1A H2BC18
MARK3P1 MRPL51P2 MAP2K6 RABGAP1L SMIM5 H2AC15 L3MBTL3 GUCY1A1 TLR7 NIN AL356053.1 PIK3CG P2RY14 SLC9C2 ASAH2B ZFHX3 HIGD1A LDC1P XX-FW81066F1.2 IL18R1 PLAC8 RPS27 KDM5A RPS23 AC005041.11
H2BC6 RP11-712L6.8 SMU1 NLRP7 CEP192 BTAF1 NGLY1 LL22NC03-30E12.13 TCF4 FCHSD2 TASL H2BC14 ABHD15 CYCSP23 GAPT KCNK16 RPL21P119 RP11-293A21.2 TXNDC5 RP11-1348G14.6 KLRF2 AP001342.1 RPS3A RPL7AP65 AC121251.1
H2AC19 KLHL33 AC002400.1 SCT FAM201B CDKAL1 CEP128 RP11-356M20.1 NUP210L SMC6 RIMBP3C GRAMD1B H4C8 ZBTB33 CTD-2547E10.3 RP11-632K20.7 H2BC9 POGLUT2P1 TRBV1 ZDHHC17 H3C10 USP25 KCNA5 EIF2AK4 PROB1
USP9YP33 H2BC8 CLIC5 RP11-463D19.2 KCTD19 RP11-50D9.1 TTC39A MACC1 MYCL KCNG2 CDYL ATP6V1G1P4 RPL38P3 ZNF805 RANBP6 URAD ZNF736 SETX IGHJ1P USP9YP23 SENP6 UTRN TDRD1 PAIP1 ANKRD30BL
PDE7A H2AC4 RP1-261G23.4 IGHD3-3 RP11-506H20.2 DYNLT2 AVEN ATAD2B RPL39 DHTKD1 ZNF484 GPATCH11 ZNF256 BNIP3P41 POLB MTMR1 H2BC11 AC003989.3 WAPL RP11-753B7.2 FRYL PAFAH2 MRPS31P4 FAM217A RP11-1070B7.3
NPM1P25 H2BC5 RP4-641G12.3 RPS27A TATDN3 H2AC14 USP24 DCK SLA2 OR52N4 FAABTP RP11-75A9.3 IGHD3-22 PTCRA DOP1A XPNPEP1 PFKFB2 SUSD1 IFI44L AC011816.1 HEATR5B H3C13 RP11-89K10.2 MDN1 ERCC6L2
ATP11B RP11-477L16.2 RPL23AP42 RP11-177N22.2 H2BC12 IDH3A IFNLR1 PIBF1 H2BC10 TIMM9P2 H2AC12 APLF EXOSC9 ACP4 AL109923.1 MAN1A2 ZSCAN16 NRIP1 TNFSF4 SLC15A4 EPB41 NEFLP1 SPATA24 LAMP5 SNRPGP4
ZPBP PRKCB RP3-522J7.5 ZNF124 STAMBPL1 DSN1 CERS6 ARL5C RP11-256K9.1 RP11-673E1.3 RP11-1059L18.1 SCLT1 RP11-189G24.2 RHEX RP11-582E3.4 OR8R1P CDY4P AC008984.6 OR1D5 PLCXD2 RP11-558F24.2 ITM2C MCMDC2 ZNF266 ZP1
RP5-937E21.8 TAS2R19 BIRC6 BPIFA3 TAS2R13 E2F3P1 ZNF551 SLC9A7 LRBA IGHD2-8 FEZF2 GPR39 FIP1L1 RELL1 PHB2 SLC12A3 DNAJC5B INTS6 MALT1 GZMB MRPS31P5 RP5-879K22.1 H2BC17 RAP1GDS1 TSNAX-DISC1
